Organism: Homo sapiens
Source: ChIP-Atlas target genes
Method: ChIP-seq peaks within 1 kb of the transcription start site, averaged over public experiments; at most 1,000 genes are listed

Genes ranked by mean peak score (1000):
SIX5, DICER1, SRRM3, NUDT3, THUMPD2, GPR137, BAD, DAGLA, EPC2, SLC39A10, ZBTB2, SEPTIN7, MAPKAPK3, ALDH18A1, STRBP, WDTC1, TUBA1C, LAMC1, ELP5, CTDNEP1, USP34, TMEM63B, MRPL14, ARFGEF2, AIF1L,
SP3, EIF4G2, CBX3, R3HDM2, PIK3C2B, GSK3B, PRICKLE4, FRS3, SNX33, ABCC6, KPNB1, FLOT1, GLUL, TUT4, MTRNR2L8, SUZ12, HNRNPA2B1, MSMO1, ARHGAP27, HNRNPF, HIF1A, NFAT5, TP53INP2, COIL, SLC25A25,
NAIF1, DNAJC6, SESN2, HSF4, IMPDH1, MRPL40, HIRA, XPO7, FAM86B1, DDX17, WRNIP1, WDFY1, HCFC2, GLT8D2, PPP2R5C, ATXN2L, TRAPPC9, INTS10, MBD6, C1orf174, DNAJB2, ALMS1, RCOR3, PUS1, NAGK,
FAM53C, CDC25C, TMED3, CRKL, DCAF5, MORF4L1, ADIPOR2, ZFAND3, TRIM13, VANGL2, OGDH, EEF2KMT, MAT2A, PARD3, NKX3-1, KPNA3, FAM86B2, WDR81, SSH2, EFCAB5, HNRNPA3, NSFL1C, TRABD2B, UTP4, DERPC,
DDX39A, CHTF8, PLXNB2, HERC1, HDDC2, ARHGAP5, REV3L, SP1, ASH1L, SOCS5, CCNT2, HES3, UPF3A, NPTN, ZBTB44, LARP1, SLF2, CLTCL1, ZCWPW1, MEPCE, SYNCRIP, RGPD2, RGPD1, UBAP2L, LTAP1,
ARHGAP35, CLK4, HMCES, CLIC5, SMAD2, TUBG2, PCK2, NRL, ZNF740, CSAD, MSRB2, ZNF384, FBXO11, MDM4, IDNK, FBXO41, NAMPT, HDHD3, ARID1A, STMN3, C8orf58, TRNP1, TRIB1, MAP2K2, MTRNR2L2,
MICU3, TLK1, POLD1, PRKD3, C1QL4, SH3PXD2B, DSTN, BFSP1, AP1S1, SLC38A12, NAT9, FAM241B, LSM14B, HDGF, ZNF641, GRK5, CLOCK, TESMIN, KAT6B, VSTM2L, C1orf159, SLC25A6, SLC25A36, SUPT3H, CDKN1A,
WDR45B, ABCB10, MAZ, USF2, SURF2, SURF1, OPTN, CCDC3, DDI2, BMP2K, ENO2, FADS2, FADS1, LIN28B, ZSWIM8, PMS1, ORMDL1, PPM1F, TRERF1, CDC25B, RPS29, ATN1, ZZZ3, RIMBP3C, RIMBP3B,
PYCR2, PFN2, PRPF40B, USP32, TJAP1, SAMD1, MAP4K3, PRKCB, TOP3B, DPY19L4, RAP2C, CXXC5, NHSL3, CACNA1G, CHID1, PCIF1, RAB22A, PICALM, ATF1, YAP1, YBEY, MCM3AP, KCTD7, CUL9, UBE2L3,
ENTREP3, THOC6, HCFC1R1, RIMBP3, TRIP12, MYLK, FBXO36, ABCA5, RNF11, DRC8, ERBIN, PRR14, AKT2, SIK3, CAPN5, IQSEC3, ACTR3, NATD1, MARCHF6, PTPN4, ZNF778, NFIC, LAMA5, ELMO2, UBE2E3,
POU2F2, BRD3OS, POMK, NSD1, MAPRE3, YPEL3, SLC1A4, YY1AP1, DAP3, NUP155, ITPRID2, SNAP29, PI4KA, NELFA, ZNF710, KPNA2, SIRT5, PTPN12, GPATCH2L, FBXO30, SEC62, ARFGAP2, MERTK, IGF2BP3, TRIM32,
ASTN2, PODNL1, DCAF15, STAU1, BMP1, EED, ATP2C1, ZC3H11A, MANF, CRTAP, ZBTB4, POLR2A, UFSP1, ACYP2, PHF12, PDPR, CUL2, SEC14L1, SCAF8, UNC119, TAB2, NME4, ISOC1, E2F3, ATXN7L3,
KCNH2, PSME4, PKIG, IL18R1, NFKBID, MOB4, INTS11, CPTP, BAZ1B, CNTRL, C5, CEP43, PRMT2, RIC8B, FBXW2, MIEN1, EXOC2, GTF2H5, AFF4, VOPP1, C6orf136, NET1, RPIA, NSMCE1, MTG1,
ZSWIM9, ZDHHC21, LIG1, ETS2, PCBP2, ZNF507, ROR1, ANXA4, AAK1, KMT2A, SLC44A1, SCAMP2, MEA1, KLHDC3, ZNF292, YARS1, S100PBP, MAGI3, RSF1, AAMDC, SYNRG, ERAP1, DIO2, ZBTB17, FBXO46,
TTC39C, MCPH1, TIMCC, RASA4B, GSDMD, ZNF398, CHCHD10, TXNL1, ZNF786, KIF2A, ATP9B, ZC3H12A, ZNF425, MSI2, ONECUT2, PXYLP1, CHST3, ZIC5, PHKG2, GABARAP, DLG1, WWP1, TRAPPC2L, GALNS, TAF1B,
RPS21, OST4, UGP2, RNF14, INSR, VPS28, KEAP1, UBE2G2, ABTB2, DDX1, IQUB, RHBDD2, EIF4ENIF1, LZTR1, ITPR2, CASP2, ZNF408, ARHGAP1, UBE2I, WDR25, WARS1, USP22, RABGGTA, VPS26A, KCNH6,
RERE, PAK2, BCL2L2-PABPN1, BCL2L2, MRPL34, EIF2D, EMX2, PDCD4, HMGCL, DNMT3A, NCBP3, XRCC1, PHF3, SEC22C, NKTR, CNOT6, RAB3D, CHFR, RAP1A, NPRL3, ZIC2, LSM2, FOXN2, ZBTB18, SLC22A23,
RAD21, TMEM87B, DUSP1, MARCHF4, ACOT7, RAD23A, NPIPA1, SDHAF2, KCTD18, CPSF7, GTF2H2, PGAP1, MBTPS1, USP49, ARFGEF1, HOMEZ, UBE2R2, SLX9, NOTCH2NLC, MBD2, MTFR1, TGFA, CZIB, POU2AF3, ANO10,
UBE2D3, TAOK1, HNRNPD, FBXW4, POLR2J3, DDX42, CCDC47, KLF6, CLIC4, SEC16A, C9orf163, MAD1L1, USF3, NBN, ELOVL1, TC2N, FZD7, CADM4, GTF2H2C, SPOP, SPECC1L, SMG9, ATXN10, PDE9A, SUMO3,
TELO2, MAD2L2, KCTD15, TRMT61A, SOCS1, ADAM10, TCF19, SRPK1, CCHCR1, HOMER1, UBQLN1, PLEC, ASL, NDUFA10, TBC1D5, MTRNR2L9, LIG4, VGF, SQLE, PLD1, METTL9, NFE2L1, SIX1, ARID2, YWHAB,
TRIB3, SNX12, ANKRD17, PSAP, NABP2, GCDH, SEMA7A, RNASE10, CAMSAP2, SALL1, MAP3K1, PPIL4, CST3, RASA4, MAP1S, TDRP, PHF1, RGS9, SEC23A, RAB4A, GSN, RBSN, TCAF2, VPS26C, CASTOR2,
ARPC2, MSL2, IBA57, LOC112694756, NOTCH2, SCRN2, RFESD, GID8, DIDO1, SLC35E2A, SELENOF, HS2ST1, CMTR2, PATL1, KCNAB2, B3GAT3, ATE1, PAK1, MTA3, CD63, STX16, CUL3, NF1, GPRC5C, COMT,
H3C15, H3C14, SETD2, ODF2, TOB2, NOTCH2NLA, PUM2, NUDT1, MRM2, LUZP1, WASHC1, POR, MAP2K1, EIF5A, GARS1, ADD3, ZDHHC24, YAF2, ACTN3, GGNBP2, EIF4EBP2, CAMTA1, ZNF696, TCAF1, NBPF1,
YIF1B, NRBP1, ZBTB12, IST1, PAXX, FOXA2, WIPI1, STMP1, SLC35E2B, ZNF341, SRC, PI16, RIN2, GSTA4, GATA6, CDC42BPB, ARHGEF18, USP14, MESP2, ECHS1, ZC3H6, NCOA3, SENP3, JPT2, GDI2,
CACNB3, ZC3H4, TRIM62, ZBTB35, MYLIP, JAG1, ZER1, MEF2A, PDE8A, PCMTD2, COQ9, CIAPIN1, U2AF2, SPATS2, B3GALNT2, HINT1, UCHL5, RO60, SPATC1L, TSGA10, C2orf15, MOCS1, PPP2R5E, MYRFL, CAPRIN2,
PRELID3A, GPATCH8, ZYG11B, PEDS1-UBE2V1, PEDS1, TENT4B, KANSL3, HNRNPA0, TGFB1, CLYBL, ORMDL3, GTF2H2C_2, TRPC4AP, STXBP6, UBE2L5, SEMA4C, RPRD1A, SPG21, SKIC2, NELFE, ATOH8, DBI, C2orf76, PLEKHG3, ASCC1,
ANAPC16, TMCC1, ZNF48, SLC9D1, DCUN1D2, RIMKLB, CEMP1, MAN2C1, SLC39A7, RXRB, STK4, DCAF10, NOTCH2NLB, HMGN2, PITX3, KIF16B, RASA1, PHOSPHO1, SLC41A3, RIPK1, NABP1, JMJD7-PLA2G4B, JMJD7, IKZF4, CTBS,
ZKSCAN2, RUMY3, RABGAP1L, PPP2R5B, GATAD2B, HPCA, ADNP, SH3D19, ASAH1, KLF3, GPANK1, CSNK2B, TMEM129, THPO, TACC3, NUS1, CHRD, DCHS2, CHD4, SPON2, TEF, LSR, SGK3, XIAP, CCDC88A,
FLYWCH2, C2orf69, BRAF, SLC39A13, SLC35B3, NFYC, ZNF76, SLC35C1, NOL4L, NBEA, C2, SCAF11, IPPK, SETD1A, CAPN15, HAAO, PYGO2, LOC101928120, CEP135, STX18, SCGB1C2, WASF2, NANOS1, ATXN7L2, CSNK1D,
SRRM2, NOL4, CPNE2, WASHC5, NSMCE2, SCN9A, EBAG9, DTX4, VPS13C, STXBP5L, CMTR1, ERF, RABGAP1, NRF1, SLC35A4, JRK, APBB3, SYCE3, ZNF213, ZNF148, CRLF3, SPDYE14, SPDYE10, ALDH3A2, ARF3,
NPIPA7, GPD1L, HMOX1, TUBB2B, HPCAL1, ACLY, ZFAND5, NDE1, MARF1, HSP90AA1, EIF4G1, SUV39H2, PDE7A, FKBP8, CLPP, ASMTL, SRSF4, SNX32, CIPC, BZW1, DHCR7, PIGX, CEP19, ANAPC4, SH2D4A,
URM1, HP1BP3, DDX3X, PALS2, NPIPA3, NPIPA2, HECTD1, KCTD2, ATP5PD, ITGB5, NOS1, FGFR4, EIF1, LUC7L2, HTT, DRAP1, C11orf68, VCP, C22orf39, TMEM198, NPAS2, HSP90AB1, CHPF, NCOA1, ERCC1,
CLCF1, NUCKS1, MTHFD1L, MAP3K8, B3GNT2, OSBPL9, CDH2, UCKL1, TRIP4, RAB6B, S1PR2, FAM3C, AGL, TKFC, PKN3, DDB1, MXI1, ZDHHC20, TBCD, RPL35, RPGRIP1L, FTO, ARPC5L, EVI5, SMG1,
LIMS2, CERK, CIAO3, PTMA, FMNL3, DPEP2, CERS2, CALM1, SIPA1L1, CHGA, PSMG1, B4GALT5, MAPK1IP1L, GNAI2, SEH1L, DGCR2, PPFIA3, MRTFB, C19orf73, DMXL1, ADPRS, PLEKHO2, SPOPL, NUP62, IL4I1,
ATF5, PRKD1, PCBP1, CLK2, SPPL2A, CTCF, LYSMD2, NFRKB, WASL, RHEB, PTMS, MARCHF7, FUS, TOB1, LRP1, EHD2, MEIS3, PARL, SURF6, CCDC92B, TDRKH, NOMO2, KMT2E, FLVCR1, ZNF23,
DERA, CHMP4B, UQCRH, UBE2S, PGM2, LRRC41, RAB4B, PARP2, BACH2, HEXIM1, MRPL38, ADRM1, POMP, NAGLU, CCDC83, SSR4, IDH3G, PRR7, PAK4, H2AC19, H2AC18, RRP8, ILK, USP48, GORASP2,
DDR1, TTC4, EZH1, ACY1, TFDP2, CDV3, ABL2, TRIM39, PTCD1, CPSF4, TXNDC11, PLEKHF2, TSC22D4, YWHAG, TFG, SLC26A6, ILF3, EPN1, RREB1, TPCN1, DRC10, ADSS1, KAT6A, HEXB, ZSWIM7,
TTC19, ELAC1, TMEM178A, EGR1, SRSF10, C18orf32, SMO, SRGAP2B, RUMY4, AKIRIN1, NAA40, FANCE, PDK1, ARRB2, DCAF4, PAFAH1B1, SLC35B2, PDCD2, TP53INP1, BAZ2A, CENPBD1P, ZBTB7A, TMEM263, TRMU, DLK2,
ZNF18, SDF2L1, GCFC2, ZNF787, SRSF5, COPS7B, UNC50, COA5, PFKM, ZFP64, NDRG1, ACVR1, TBC1D13, CAMK2N1, SPTBN1, EIF5A2, LSM5, AVL9, TMEM214, ETV4, PPARG, TPRA1, PPIA, ESRRA, PLD6,
PKM, NFE2L2, SENP1, HMGA1, AXIN2, SFXN2, ARL3, ARHGAP22, NDRG2, CD151, BRMS1L, FRS2, FNTA, CCDC57, TCF12, RABEP1, DPM3, NUP188, DOLK, ZNFX1, RTN3, ODC1, PIAS3, COTL1, ZNF668

Factor: HNRNPK (heterogeneous nuclear ribonucleoprotein K)
